Metapenaeus ensis: curated Gene Ontology annotations
Source: UniProt-GOA
Evidence codes: IDA direct assay; IEP expression pattern; ISS sequence or structural similarity

ATP binding (molecular function, GO:0005524)
- B1PVZ9 (Arginine kinase Met e 2): enables, ISS

arginine kinase activity (molecular function, GO:0004054)
- B1PVZ9: enables, IDA PMID:12496430; enables, IDA PMID:19341812; enables, IDA PMID:21507330

female gonad development (biological process, GO:0008585)
- B1PVZ9: involved in, IEP PMID:17487536
